Organism: Homo sapiens
Source: Enrichr library HMDB Metabolites
Set type: enzymes and proteins linked to a metabolite
Resource: http://www.hmdb.ca/downloads

Genes (11):
- IMMT (inner membrane mitochondrial protein)
- NAPA (NSF attachment protein alpha)
- NARA
- NARG
- NARH
- NARI
- NARJ
- NARV
- NARW
- NARY
- NARZ

Gene set: Nitrate (HMDB02878)
